microRNA set: GUGGUUU
Species: Sus scrofa
Database: miEAA, miRBase Seed family mature

microRNAs (1):
ssc-miR-140-5p
